Crus II, right, paravermis
Homo sapiens, Harmonizome dataset Allen Brain Atlas Adult Human Brain Tissue Gene Expression Profiles

Set type: tissue
Association: gene-tissue associations by differential expression of gene across tissues
Measurement: gene expression by microarray

High expression (1640):
RPL13AP5, TGM7, RPL13AP6, PCIF1, OR6C2, OR1I1, FXR2, HNRNPA1P35, SLC16A13, ARID3C, CMTM8, CDK2AP2, ZP2, FBXW10B, ARMS2, ENPP3, PRR12, BTBD17, ADORA2A-AS1, LINC00597, ORC6, PIP5K1P1, TEKTIP1, LOC100130093, LRRC75B,
NFYC, EZHIP, SCMH1, ALDOC, TRIM68, HCAR1, C11orf86, RPL10L, IRF6, MTNR1A, ZNF696, DBP, UBXN1, MAGEA2, TTTY10, WFDC1, RPL10P1, SH2D6, SLC22A14, POU2F3, ACTRT1, EIF3G, ZNF586, IGHG4, TNFRSF18,
RACK1, TPTE2P1, SUN5, CARD16, FAM222A-AS1, EIF3L, ELK3, POLQ, NKAIN1, KIFC1, SHF, VWA5B1, LCAT, FOXN4, TLX3, SLC22A7, RNPEPL1, ZNF747, SPINK6, CYGB, OR2V2, TIMM29, KCTD14, ATN1, MVB12A,
SKOR1, LINC01556, PANK4, MORN1, MED18, CLPP, LOC100129478, TUBB4A, ABHD17AP3, ZBTB48, CARD17P, RSL1D1, CYP1A2, LOC643085, TBL2, TRIM28, ZFAS1, RBMY1A3P, LGR6, SPATA7, UNC45A, C4BPB, SLC9A8, KIAA1614, PGK2,
TMCO2, PRR35, LOC100129138, CCDC142, CYP2C18, TSPAN4, TPRN, RASGEF1C, DEGS2, APBA3, ADRM1, H2AC4, ZNF841, PKN1, CBLN3, LOC284600, OR2T1, PYGB, KDM4D, HNRNPUL1, ADAMTS2, SLC1A6, PAX2, C4BPA, WDR18,
LOC728175, ARFGAP1, KLC2, CACNA1A, ZNF296, GRM6, C1orf74, LALBA, ALKAL1, FBXW4, SOCS1, PRR15L, KCNK17, PGLYRP2, OR2Y1, HNF4A, ATPAF2, TCP10L, PTF1A, PPP2R5B, CHRNA9, ESRP2, EN2, SPDYE1, CPSF1,
JUP, DND1P1, FPGS, PLEKHG6, OPN1SW, RNASEH2A, MTA1, SSNA1, ZNF526, CHRND, ELL, AIP, NLRP11, RELA, ZNF16, CYAT1, ALDH1A3, EPOR, SLC35E4, P4HA3, LRRC45, CLDN9, CBY3, OR5A2, REPIN1,
CSNK2B, MOSPD3, SETD1B, CMTM7, C20orf204, IKBKG, MSRA, BACH2, EIF3LP3, TAS2R46, C20orf173, TMIGD2, BICD2, EEF2, OR1E2, CTSE, ZFTA, MZF1, STX5, FAM25C, CRTC1, DCXR, SMTN, CUBN, UGT2B15,
GFRA4, GRM4, PTCH2, SLC36A1, TAB1, MMP9, RBM38, TEKT4, TRIP13, SLC2A8, RHOT2, ATRIP, THAP11, TNFSF9, KRTAP21-2, FANCG, SYTL1, CDYL2, TTTY6B, ISM2, SLC44A3, NFATC3, PARL, RPS13, BCORL1,
PORCN, VCAN, DUBR, TRIM74, MAN2C1, ST7, C11orf68, PTOV1, GGT6, AMHR2, RPS4Y1, KIRREL3-AS3, TMEM115, AMH, BCAR1, STAG3L1, ZNF442, EML3, KHNYN, KIAA0087, SGCA, WASH2P, RRM2, GGT1, TUBGCP6,
SYCN, CLUHP3, MMP24, FAM131C, SF3A2, TAS2R20, HROB, ATG2A, PDE9A, PARD6A, PCDHGC4, SOX30, RAD54L2, ATAD3A, CES2, ERAL1, CLN3, NFX1, ZNF668, KRT31, FOXO3, TMEM51, PIAS4, VIL1, IRF2BP1,
FUT1, TINAGL1, RPL29, PVR, MACROD1, CD14, CD70, KRTAP20-2, GPR31, CHD8, DGAT1, GFRA3, SPPL2B, CELA2B, MAP3K3, ZNF432, TTTY3B, CCT3, CDKN2A, AP2A2, GCC1, PRPF8, RPL8, LGALS12, ITGA2B,
OR2T5, SLC13A2, NRIP2, ZNF581, JRK, FGF17, SCNN1D, KRT39, TMPRSS7, DND1P2, RPS4Y2, CUTALP, TSPO2, ZNF536, PVRIG, CNNM3, ZNF256, LHFPL7, ROR1, SLC39A5, HSD17B1, SHARPIN, CCDC120, SMDT1, NDUFB11,
UBE2I, RNF31, RHOD, CRYBG2, TOR2A, KRABD3, ANKLE2, METTL4, TEPSIN, HOMER3, GCGR, WNT3A, COL27A1, TLR9, CAMSAP3, IL17C, ZBTB46, LOC648771, KRT8, PPAN-P2RY11, PLPP7, PMS2P9, KPTN, SNRPE, SCX,
GOLT1A, GRXCR2, SLCO6A1, LINC02076, LZTR1, IFRD2, YJU2, CCDC28B, KTI12, ATG4A, VLDLR-AS1, LOC643201, NXT1, SGF29, LOC338667, ESPN, ZMAT5, DPM3, DKFZp434L192, GPR173, MAML3, ELP6, CLDN3, EEF1A2, URI1,
BLM, FBXW10, CES3, NRTN, MCM5, LYZL6, COLEC11, C16orf90, ZNF408, KCNK12, WFDC10A, NACA, SMPD1, MOGS, WHR1, PCDHGC3, WSCD1, CIZ1, MAMDC4, CA1, CXCR5, SPTB, IFITM10, ZNF600, SSTR5,
UBA1, IBA57, CDC34, POLR3C, LOC645752, HOGA1, PRSS22, SPATA31E1, ARID3A, NR2C2AP, EDC4, COQ6, GCDH, PNPLA2, HEATR6, HDAC3, XKR6, CD209, ZSCAN1, KRT33B, LCN8, TIMP4, RPUSD4, ZNF611, OR6N1,
DEFB1, FKBPL, ZNF821, DHX30, FBL, APBB3, TTTY15, TELO2, PNRC1, SPRR4, PCK2, MAPK7, PHETA1, FLJ33534, FADS6, AATF, VGLL2, MDK, SPDYE2B, VESTAR, ANKRD53, PKD1, NPDC1, VEGFD, DISP2,
CDH22, TOB2P1, NKIRAS2, LRWD1, MOSMO, BGLAP, HAUS8, ABCA4, NUP85, GJB5, NFKBIL1, DTX3, NGDN, WRAP73, PIP5KL1, SEBOX, ZNF177, OMP, TMEM161A, FAM167B, LOC100128361, KLK8, DVL3, CBFA2T3, PRR11,
NCK2, MGAT1, POLR1E, ABCC10, SPNS1, ZNF653, ZNF324, ARHGAP9, PRAC1, MTSS1, SUPT6H, SNHG1, LOC727916, HLA-L, BNIPL, LCE2C, MAGEC1, PYCARD, ZNF395, GBGT1, ILF2, RBP2, DAND5, FCRL2, PSMB11,
ZSWIM3, CEP76, WDR25, LOC439933, LOC100129917, SORBS3, RPL32P3, SBF1, GLI1, USP45, KIR3DL3, SYNGR1, AMER3, CENPT, STARD3, SSU72L6, DEDD2, CALML6, PPIEL, SAMD10, KRT8P41, SLC52A2, ZNF524, HOXA11, TNK1,
TRAK1, KLHL29, CAMK2N2, SCRIB, LRIT2, FBXW4P1, PAX5, OR1F1, PLCH2, LHX1, SLC26A1, FOXH1, TEX10, EIF3F, SPACA5, SEMA6C, DEFB4A, GEMIN7, DYNLT2, EEF1DP3, RNF170, GPATCH3, TNRC18, PLEKHH3, CEACAM19,
CDON, GRB7, LOC148430, MB, BMP1, RBM10, XKR7, RPS10, GPRC5C, CCL16, PEX6, ACAD9, ZNF544, ZNF576, RPS6KA4, BOC, NRDE2, SPANXN5, PHOX2A, UNCX, ATF6B, ZNF335, CLEC11A, TRIM46, PAX7,
MTCL1, LAMA5, ZNF274, INO80E, MSRB1, AXIN1, FXYD2, ACAP3, ASPSCR1, SLC39A2, CDH15, CCN4, SELENOK, ATP6V0E2, CHTF18, ZNF415, BCL9L, SMARCC2, DCTN2, LOC730183, THAP3, LIN37, MBD3, PDK2, TENT5B,
GRIN2C, ZSWIM5, ITPRIPL1, FAAP20, RARS2, H1-10, RNF168, TOP3A, ZNF414, ALAS1, MRPS34, KNG1, COL22A1, FASN, LNX2, NBEAL2, PYDC1, PLVAP, ANKRD13B, SLC22A20P, RBFOX3, PGF, GAK, EMC9, HYI,
LINC00619, E4F1, WFIKKN1, FAU, RNF40, SELENOO, ANKLE1, CICP26, PCDHA13, H1-3, ABLIM1, OSGIN1, SNRNP70, ANP32A, LRRC37A4P, SLC37A4, FAM131B, NSUN5, GDPD5, DMPK, PLD2, PIP5K1C, IPO9, ZNF702P, RPL10A,
CEACAM7, NFKB1, MAF1, CROCC, BCL7A, MGAT4B, VPS72, TKFC, CERS4, HSPB2, SCAP, ZNF827, LOC729458, APOA5, HDAC10, MAGIX, ZFTRAF1, XAB2, XAGE3, SLC41A1, EPHB3, HSD11B2, PLCXD1, HDHD5, PRPF6,
HID1, MAST1, CDH18, TTTY14, ZNF835, ZNF814, COL11A2, HNRNPU, OBP2B, MMP23A, NKX2-6, CPN1, SLC22A31, TRAF2, MYO1C, COG7, DCPS, SPEM2, APOBR, LACTBL1, ECRG4, CGRRF1, C8orf58, DNLZ, SPON2,
TOR1B, PPP4C, PMF1, PRSS3P2, GNA11, SLC26A6, C16orf86, RASL11B, TMEM145, POLR1H, CCHCR1, NLRX1, NUDT16L1, NALF2, ZNF578, NSUN5P2, MACROH2A1, DCP1A, SPATA31G1, LOC391322, FDXR, SPNS2, CHST12, ZNF212, GDI2,
SLC75A1, OASL, ZNF252P-AS1, COG4, CCDC88B, FSCN3, MAP6D1, MRPL45, EMC3-AS1, DDX39A, OR52R1, LOC100134173, GPSM1, FZD10-AS1, RNF212, SPINT1, CREB3L4, ACY1, BMS1P4, GPS1, KRTAP10-7, LBX2-AS1, SFTPB, TPCN1, KRI1,
MIDEAS, LY6G6C, ACP7, PCP2, SEMA4G, RPL10, PRSS27, PAX6, CRTC2, TGFBRAP1, LYN, BRF1, UBTD2, UBTF, TMEM198B, RPS6KA1, GRAMD1A, NFIC, ZDHHC11, ATG4D, SPEN, MGARP, GALK1, ZNF468, LRFN1,
GRK4, LZTS3, KCNC1, PPOX, CDK16, HEXD, ALG6, FAT2, NCOA1, MGA, KRT19, ANGPTL2, TRIM13, FLJ42627, THTPA, XXYLT1, CTNNBL1, ZSWIM9, PRR3, ATXN7L1, CDHR2, ZNF616, UBALD1, ZNF136, HAUS5,
SELENON, HS3ST3B1, CERS5, SPRR3, NSFP1, BBS10, TSEN54, JAGN1, CSKMT, HSF4, KRTAP10-3, PPM1J, MAU2, HSD3B7, RPS18, PRC1, C1orf35, FH, NPIPB8, RNF34, CHST2, STK11, PRLH, LAX1, DNAH11,
POMGNT2, EXOSC10, PANX2, RPL7A, RPS6, RPS5, ANP32A-IT1, ARHGEF33, ABTB1, CASTOR3P, FICD, PLA2G6, TIGD3, FAM50A, RABL6, ZNF598, FOSL1, NYNRIN, SRGAP2, POFUT1, VTN, SOX15, FAM30A, PRECSIT, MAD2L2,
SSU72, PITX3, GP6, ZBTB10, SP9, BUD13, EPHA1, TIGD5, NFYC-AS1, RPS11, TSC2, SSH3, BAHCC1, TREX2, LOC441528, SLC1A5, RHPN2P1, NDST2, EDF1, CDK5RAP3, REEP2, OR2A12, VIPAS39, OR10K1, KCNK9,
MYH14, ADAM11, NUBP2, IMMP1L, C3orf18, RPL18AP3, IDUA, EPHB1, ITPKC, IQCN, APRT, TEP1, SUV39H2, RPS3A, SP2, NR2F6, FBXL19-AS1, ZNF90, IGLL1, PRSS1, SLC66A1, LENG9, PRSS2, OR4X2, ADAMTS14,
GNG13, CADM3, SDR39U1, ABHD17A, ALKBH4, NMUR1, CCDC97, GFOD2, ILF3-DT, FOXN1, P3H3, DXO, GUSB, NISCH, TRIM62, TTLL13, LINC00442, TSGA13, EEF1D, DBIL5P, NRG2, MPG, KIF18B, TRABD, KRTAP10-1,
RPL13P5, FTSJ1, EIF2B2, NOMO2, TMEM222, TRNAU1AP, NPRL3, SETD1A, TONSL, TAPBP, ITFG2, DDX19B, EIF4ENIF1, UBE2L6, RBMX, CCR9, GCHFR, EIF2B5, MORC2, MICU1, KLHL26, LOX, IGDCC3, NES, CCNJL,
MED25, CTRC, USPL1, GSTA1, HGS, DGCR5, BRICD5, NUP214, LOC100287430, DPEP1, KLF13, RDH5, CCL27, DGKD, WDCP, KDM5D, GGT2P, DNAJB12, SPACA6, TSSC4, SPECC1L, TULP3, RPL29P2, ANKRD6, CD3E,
RNF207, H2AC25, MCM3AP-AS1, KRT24, INAFM1, CSAG3, NME4, GRID2, CCNP, FGFR1, ZNF354C, LOC100288570, LRTM3, LOC442572, LOC346329, SNHG7, RNU12-2P, PTPRCAP, PRDM6, ARAF, SMN2, TOE1, CIBAR2, ILDR1, KLHL30,
DHRS13, ZNF322P1, GLE1, CAD, MARCHF9, STARD10, KLF1, RPL23AP32, PSPN, CNOT3, LGALS13, ZNF300P1, LOC100287525, ZNF347, KRT13, RPL36, CYP2A13, COPZ1, PILRA, CASP2, CLEC4G, NRXN2, KCTD12, SZT2, TNFRSF25,
LIM2, APBB1, TARBP2, IGSF9B, CYC1, LOC100133131, MAPKBP1, ACAP1, ZNF3, SPTBN4, PGLS, POLA2, WRNIP1, PPP1R35, EDC3, NUP35, TMEM102, TIGD2, BRD9, DEFB115, CIC, PPP6R2, OR13A1, WFIKKN2, PRM3,
AKT1, INTS15, DOK7, WDR83, NOXA1, NPEPL1, OGFOD2, PRAG1, RASIP1, SNAPC4, PKD1P1, SH3BP1, LINC00921, SART1, NAIF1, CELA1, BEND3P3, PRSS21, SPATA25, BTN2A2, CLCN7, SLX4, LMBR1L, SPDYE3, PRRT4,
CXXC1, SPTSSA, MAP3K6, MBD6, PACSIN3, LMF2, CHMP6, CA8, ST7L, FOXE3, C10orf53, SLC49A3, TBCK, CYB561D1, IGFBP4, POLD2, SUCLG1, C1QTNF2, CCDC185, CASP14, SLC25A42, GATA4, TRMT10B, METTL17, FADD,
FCSK, MAGEA8, GPS2, NHERF1, NUAK2, CECR2, GBA3, VARS2, KCND3, KLHL17, KCTD5, ABHD14A, DIPK1B, KCNJ11, MLXIP, FAABTP, KRT34, MLLT6, TLE2, STK26, NUPR2, RBPJL, LOC100130987, ATP2A3, STRC,
TLCD3B, NUP210, AARS2, ABCC8, MC1R, ABHD14B, FANCC, FNDC5, TMEM198, SPAG5, PDIA2, C11orf21, SHMT1, SPTBN2, GCNT1, TSR3, POM121L1P, LOC388692, CASP16P, MATCAP1, ERVW-1, GORASP1, ZNF800, ZIC4, RPH3AL,
RALY, C16orf89, SRRM3, BRIX1, COL8A2, PLEKHG5, CATSPERG, SNHG12, RPL30, TPRA1, DCAF15, UBASH3B, ZNF333, AANAT, THRSP, ERICH1, PDXDC1, WDR74, BBC3, MOB2, CACNG2, SAC3D1, RPL22L1, ELMOD3, CT47B1,
ALDH3B2, HPX, MORC2-AS1, KRTAP21-1, STEAP3, ADAMTS13, ZRANB2, H1-0, PGAM2, SMARCB1, FASTKD4, ST20-AS1, ZNF618, PRKRIP1, HYLS1, DPF3, MGRN1, C10orf95, QSOX2, LINGO4, SDF4, TTC16, TAF15, GCOM1, KLHL22,
ACTL6B, EHMT2, RPS9, MIA, ZNF205, HR, TRIM39, NTHL1, RBCK1, NR1D1, RMDN3, DECR2, SULT1A1, PROCR, EBF1, LOC100288367, IGLON5, CPT1B, STPG4, CCR10, PHYHIP, ALKBH7, DUSP5, GRINA, GPX2,
AXL, SLC38A10, NDRG4, PIGV, SH2B2, LINC02145, KRT32, ZNF552, SAMD14, ELN, CCDC57, ZNFX1, RPUSD3, CDC42EP4, IGHMBP2, KCNJ12, BCL7C, STARD5, C11orf52, TUBA3C, LONP1, ZNF584, UGT2A1, MANBA, HNRNPA1P33,
NTF3, IFNLR1, HCAR2, CCDC93, EPB41L4A-AS1, OR2Z1, RBFOX2, HYAL1, CAMK2B, ADCK5, ZNF318, CLK2P1, NOP53, FUT4, F5, GADD45G, NAA40, GPR35, SLC2A14, ARHGAP30, KLHL18, ISG20L2, LOC199882, PRSS50, ZNF491,
MFSD2B, SLC27A3, SSH1, DNAH10, NPIPB5, TRIM40, ELAVL3, ADAMTS5, ZNF446, STH, BRAT1, ZNF620, KCNK3, RADIL, CD300LD-AS1, PCDHGA5, NPLOC4, XRN2, CIAO2B, U2AF2, RPS15, SFI1, OR2A5, EEF1G, UTS2R,
GTF3C5, AMT, MCM3AP, WRAP53, AAMP, GALNT18, LCE1F, TIMP1, RETN, YBEY, HPCAL1, RFWD3, WDR53, METTL13, TAS2R19, C2orf15, MATN1, RPL27, LRRC38, LSM2, PAXX, ZNF142, KDM8, POU2F2, ZNF454,
PM20D2, BACC1, RPS19BP1, CLK3, SLC35F4, GJA10, CA9, BDH1, SYCP3, YIPF2, HINFP, KLC3, CELF4, CCDC51, SCGB2B2, SDHAP1, PRG3, TAF1C, MIS18A, HPX-2, PRSS3, GPR63, CABIN1, KMT2B, MACO1,
ABCB9, NPIPA3, H3C15, DNMT1, NOS1AP, UBE2C, MFAP3, AGO1, LRRC30, LOC171391, PERP, LOC440570, GUSBP3, SPATA6L, RFLNB, BANP, ZCCHC3, NR2F2-AS1, RPS17, RANBP3, SETX, PELP1, FRG2C, SMA4, CACNA1B,
RXFP4, SF1, GLIS1, UCK1, COQ5, CBLC, CDKN1B, IGSF23, PRSS42P, PROCA1, CCDC12, TMEM266, MYT1, MMADHC, SMG7, ZNF320, TMPRSS9, PRRT1, DDB2, EMD, KRTAP6-2, CBLN1, VPS35L, MIGA2, MRPL10,
MYL11, MIB2, FFAR3, AQP7, FAAP100, C20orf181, SCRN2, PDE6G, ARIH2OS, KIAA2013, AKT2, GUSBP2, SF3A3, SNHG15, LGALS4, BIRC5, DUS3L, LINC00324, RHBDL1, THAP7, SEZ6L2, SQSTM1, LSMEM1, ZIM2, SLC37A1,
STK10, MAD2L1BP, CYP4B1, FFAR2, RECQL4, GALNT13, PCDHB18P, GPAT4, COX19, ZNF281, NRXN3, LOXL2, LMAN2L, FSCN2, ST6GALNAC4, AGRP, HECTD4, CDIPT, GLYCTK, DAB2IP, SRGAP3, PRKCZ, PURB, GJC1, SRPK3,
TBC1D3P5, GALNT9, COL6A2, GUSBP11, CTRL, CHAD, MED26, RPS15A, KDM4B, DLK2, CSHL1, PHKA2, ZNF689, GRIK5, UCA1, CCS, ZNF506, RNPEP, C14orf132, CCDC154, CARD11, NT5DC2, USF3, NAA60, SH3BP5,
MRI1, ASMTL-AS1, RPL11, OR7G2, PARP16, ECI1, C9orf50, OR10H1, PTH2, E2F2, CHD4, MPP3, LEFTY2, DCUN1D5, GARRE1, GALNT5, KPLCE, TSPAN5, PROM2, ALDH16A1, KASH5, CDK11A, RPL13, MYCBPAP, VIT,
GSTA5, SHROOM3, SVEP1, CDSN, CD300LB, SEPTIN12, GSTA2, BCKDHA, FOXJ2, CDH23, CT55, KLF11, MYO18A, B4GALT3, GRAMD1B, RMC1, FGL2, PIGO, CDAN1, MIEF2, NFE2L2, TMEM94, RNF113B, KHK, NEUROD2,
TCF7L1, ABLIM3, PAXIP1, NAB2, CIB3, NHLRC4, LRFN4, LINC01530, TRIM72, PSMF1, MTG2, CTDSP2, MOGAT3, SRSF2, ZNF230, OVCA2, VPS52, SMYD4, TYK2, MFAP1, LCE2D, GABRD, SLC26A2, KLHDC8A, SNHG8,
IKBKB, CXCR3, STAC3, WDR90, BAK1, IGFALS, NOC2L, DHX38, SLAMF1, DENND2B, ADAMTS18, SNRNP200, RTL10, KLHL36, SEL1L3, P2RX4, SPATA20, NAT9, PTPRR, UNC5B, PTCH1, CYB5A, PRCD, DCHS1, OBSL1,
NFIX, ADPRS, IRF1, ITIH4, BCL2L1, CSRNP2, RRAD, TMEM259, GDPD3, BEGAIN, COL5A1, ETV1, RNF122, COX8A, VPS53, AMIGO1, RPS21, MAN2A2, GHRLOS, FAM13A-AS1, MYD88, CRHR1, PHB2, SLC7A5P2, RNF152,
ARVCF, MAVS, KLK2, FGF14, ZNF358, ZNF500, UPK3B, HLA-A, LAGE3P1, TSPAN11, CTBP2P5, MYL7, TPM4, ZNF385D, OR8U9, MGC16142, CLVS2, PDRG1, SSTR2, PKMYT1, TNFRSF6B, ZNF394, ODF2, DOT1L, TAS2R30,
SNAPC2, PCBP4, ZP3, ZNF416, TEX261, ORAI3, ANKRD13D, BTNL2, FIZ1, PIK3R5, ZNF876P, IQSEC3, COL6A1, TTC32, APC2
